Organism: Homo sapiens
Source: DSigDB
Evidence: ChEMBL activity

Targets (1):
- CYP3A4 (cytochrome P450 family 3 subfamily A member 4): Potency 3981.1 nM

Compound: Eliprodil
